# SU-DHL-4

Organism: Homo sapiens
Source: Enrichr library DepMap WG CRISPR Screens Broad CellLines 2019
Set type: genes whose CRISPR knockout reduces the fitness of a cancer cell line
Resource: https://depmap.org/

Genes (467):
AAAS, ABCG1, ACD, ACLY, ACTR5, ADSS2, AEBP2, AGAP2, AIP, AKT2, ALAD, ALAS1, ALDH18A1, ALG8, AMD1, ANKS6, APC, ARF6, ARHGEF5, ARID1A, ARID2, ARID4A, ARMH3, ASL, ATG2A,
ATIC, ATP1B3, ATP5MG, ATXN2L, ATXN7L3, AVEN, BCDIN3D, BCL2, BCL6, BPTF, BRD1, BRD2, BRIP1, BRMS1, BRPF1, BTAF1, CAMLG, CARM1, CASC3, CASTOR3P, CCDC12, CCNC, CCND3, CCNT1, CD19,
CD1D, CD79A, CD79B, CD81, CDK4, CDS2, CEP68, CEP97, CEPT1, CFAP410, CHD7, CHKA, CLCC1, CLK2, CLPB, CLUH, CMIP, COA5, COA6, COG6, COG7, COIL, COQ3, COQ5, COQ7,
CORO6, COX10, COX11, COX14, COX16, COX18, COX4I1, COX6A1, COX6B1, CPAMD8, CTAGE9, CUL7, CYB561A3, DARS2, DCPS, DDX19B, DDX28, DENND4A, DERL2, DHFR2, DHX29, DHX35, DIDO1, DIS3L, DLST,
DMXL1, DNAJB6, DNMT1, DOCK2, DPF2, DPH1, DPH2, DPM3, DPPA2, DROSHA, DYRK1A, EAPP, EBF1, EED, EFR3A, EGLN2, EIF4E2, EIPR1, ELAVL1, ELMO1, ELOA, ELOF1, EMC2, EMC6, EP300,
ERCC4, EZH2, FAAP100, FANCA, FANCC, FANCD2, FANCE, FANCF, FANCG, FANCL, FBXO7, FBXW11, FDFT1, FECH, FH, FLCN, FNIP1, FOCAD, FOXO1, FPGS, FZR1, GABPB1, GALE, GANAB, GDI2,
GET4, GFPT1, GGT1, GIGYF2, GLRX3, GLS, GNAI2, GNB1, GPATCH1, GPI, GPR179, GTF3C3, GTPBP8, H2BC10, H3-3B, H3-5, HCRTR1, HEATR3, HMBS, HNRNPA0, HNRNPCL1, HS6ST1, HTRA2, ICMT, IGF2BP3,
IGSF3, INO80B, INTS12, JTB, KAT7, KCNA10, KCTD5, KDSR, KHDC4, KLF7, KLHL6, KMT2B, KMT5A, KPNA6, KRT17, KRTAP10-9, KRTAP9-4, LAMTOR1, LARP1, LARP4, LCE1E, LDB1, LDLRAP1, LEO1, LIG1,
LIG3, LRP10, LRP8, LRRC15, LSM10, LTBP3, LYRM2, MAN1A2, MAP2K7, MAPK14, MAPKAP1, MARCHF5, MARCHF9, MBD2, MBNL1, MBTD1, MDM2, MEAF6, MED15, MED16, MED23, MED24, MEF2B, MEN1, MGAT1,
MMP19, MOGS, MRM2, MRPL23, MRPL24, MRPL30, MRPL37, MRPL46, MRPL48, MRPS15, MRPS2, MRPS28, MSL1, MTCH2, MTERF4, MTG1, MTHFD1, MTRFR, MTX2, MYL6B, NAMPT, NBPF15, NCKAP1L, NDUFA10, NDUFB3,
NDUFB7, NDUFB9, NDUFC2, NDUFS1, NDUFS3, NDUFS8, NEK1, NEMF, NFE2, NGRN, NMNAT1, NPC1L1, NPIPB5, NPIPB6, NPM3, NR2C2, NSMCE4A, NSRP1, NSUN4, NTF3, NUP188, NUP37, OAT, ODC1, OGA,
OGDH, OGFR, OR10C1, OR1E2, OR2A4, OR4D9, OR4N2, OR7G2, OS9, OVGP1, OXSM, PA2G4, PABIR1, PAICS, PAK2, PAX5, PBRM1, PCED1B, PCGF3, PCNP, PCNT, PDCL, PEX1, PFAS, PGM3,
PGP, PI4KB, PIGO, PIK3CD, PIK3R1, PITRM1, PLAGL2, PMM2, POLG, POU2AF1, PPCDC, PRAMEF17, PRAMEF5, PRKAA1, PRKAG1, PRKCSH, PRODH, PRODH2, PRPF39, PRUNE1, PSAT1, PSME2, PTDSS1, PTMA, PTP4A2,
RAB18, RAB1B, RAB4A, RAB7A, RAC2, RAC3, RASGRP1, RBSN, RC3H1, REEP4, RER1, RFK, RFWD3, RHOA, RHOH, RNASEH2A, RNF121, RPL13A, RPP25L, RPUSD3, RRAGA, RRAGC, RSPH10B2, SAP130, SCAF4,
SCAF8, SCYL1, SEC31A, SEMA6B, SERF2, SERINC4, SET, SFXN1, SIRPA, SKIC2, SKIC3, SLC16A1, SLC16A5, SLC20A1, SLC25A1, SLC26A8, SLC2A1, SLC35G6, SLC38A1, SLC3A2, SLC4A5, SLC4A7, SLC6A6, SLC7A1, SLX9,
SMAGP, SMARCA4, SMARCA5, SMUG1, SNAP29, SNRPA, SP1, SPATA31A7, SPDYE1, SPICE1, SRM, SSH2, STAMBP, STT3B, SUCLA2, SUCLG1, SUCO, SUOX, SUPT20H, SUZ12, SYK, SYNCRIP, SYT5, SYVN1, TADA1,
TADA2B, TAF13, TAF5L, TAF6L, TAS2R10, TBC1D20, TBL1XR1, TBP, TCF3, TIGD1, TIMM17A, TMEM161B, TMEM201, TMEM97, TOMM70, TOX, TRAPPC13, TREML2, TRIM37, TRIM49C, TRIR, TRMT10C, TRNAU1AP, TTC7A, TWF1,
TYW1B, UBE2G2, UGP2, UMPS, UPF3A, UQCC1, UQCC2, UROS, USE1, USP17L5, VAC14, VDAC1, VOPP1, VPS16, VPS26A, VPS36, VPS39, VPS45, VPS52, VPS54, VPS72, WBP1L, WDR48, WDR54, WDR59,
WDTC1, XPOT, XRCC1, YAF2, YME1L1, YPEL1, YPEL3, YWHAE, YWHAG, YWHAZ, ZBTB39, ZBTB7A, ZEB1, ZFAT, ZNF143, ZNF335, ZZZ3
